Organism: Homo sapiens
Source: DSigDB
Evidence: text mining of abstracts

Genes named with it (1):
- KSR1 (kinase suppressor of ras 1): PMID 22286984, 21731182, 23808958, 22326849, 25059359, 21073312

Compound: Spectogard
